# MONTELUKAST SODIUM

Organism: Homo sapiens
Source: Harmonizome dataset DGIdb Drug Targets 2026
Set type: drug
Association: protein-drug associations by data aggregation and curation
Measurement: association by data aggregation

Genes (20):
- GALNT17 (polypeptide N-acetylgalactosaminyltransferase 17)
- MLLT3 (MLLT3 super elongation complex subunit)
- CA10 (carbonic anhydrase 10 (inactive))
- LTC4S (leukotriene C4 synthase)
- CYSLTR1 (cysteinyl leukotriene receptor 1)
- ABCC9 (ATP binding cassette subfamily C member 9)
- LTA4H (leukotriene A4 hydrolase)
- CYP2C8 (cytochrome P450 family 2 subfamily C member 8)
- UGT1A3 (UDP glucuronosyltransferase family 1 member A3)
- ALOX5 (arachidonate 5-lipoxygenase)
- ABCC1 (ATP binding cassette subfamily C member 1 (ABCC1 blood group))
- POLH (DNA polymerase eta)
- POLI (DNA polymerase iota)
- POLK (DNA polymerase kappa)
- KDM4A (lysine demethylase 4A)
- CYP2C9 (cytochrome P450 family 2 subfamily C member 9)
- CYP2C19 (cytochrome P450 family 2 subfamily C member 19)
- CYP1A2 (cytochrome P450 family 1 subfamily A member 2)
- CYP2D6 (cytochrome P450 family 2 subfamily D member 6 (gene/pseudogene))
- CYP3A4 (cytochrome P450 family 3 subfamily A member 4)

Link: https://dgidb.org/results?searchType=drug&searchTerms=MONTELUKAST SODIUM
